Gene set: Cohesin Loading Onto Chromatin R-HSA-2470946
Species: Homo sapiens
Database: Enrichr library Reactome 2022
Set type: genes taking part in a curated pathway
Resource: https://reactome.org/download-data

Genes (10):
RAD21, PMEPA1, SMC1A, NIPBL, WAPL, PDS5B, MAU2, SMC3, STAG2, PDS5A
